Organism: Canis lupus familiaris
Source: Gene Ontology annotations
Aspect: cellular component
Evidence codes: IBA biological aspect of ancestor; IEA electronic annotation

Genes annotated directly (2):
- ITGAV: part of, IBA; IEA
- ITGB8: part of, IEA

GO term: integrin alphav-beta8 complex
An integrin complex that comprises one alphav subunit and one beta8 subunit.
Identifier: GO:0034686
Synonyms: alphav-beta8 integrin complex
Parent terms: is a integrin complex
